GO term: carotene metabolic process
Species: Homo sapiens
Database: Gene Ontology annotations
Description: The chemical reactions and pathways involving carotenes, hydrocarbon carotenoids.
Identifier: GO:0016119
Synonyms: carotene metabolism
Parent terms: is a terpene metabolic process
Child terms with annotated genes: carotene catabolic process (2)
Aspect: biological process
Evidence codes: IDA direct assay; IEA electronic annotation

Genes annotated directly (1):
- BCO2 (beta-carotene oxygenase 2): involved in, IDA PMID:11278918; IEA

Further genes annotated to more specific terms (1):
BCO1
